cystic kidney disease
Danio rerio, Alliance of Genome Resources disease annotations

A kidney disease that is characterized by the formation of cysts (fluid-filled sacs) in and around the kidney.

Identifier: DOID:2975
Synonyms: cystic kidney; cystic kidney diseases; cystic kidneys; Cystic Renal Disease
Parent terms: is a kidney disease
Child terms with annotated genes: Senior-Loken syndrome (8); renal-hepatic-pancreatic dysplasia (2); Meckel syndrome 12 (1); polycystic kidney disease (113); Joubert syndrome 1 (1); Joubert Syndrome 2 (1); Joubert syndrome 4 (3); Joubert syndrome 7 (1); renal cysts and diabetes syndrome (2); ventriculomegaly - cystic kidney disease (2); cystic renal dysplasia (2); nephronophthisis (28); Multicystic Dysplastic Kidney (3)
Evidence codes: IEA electronic annotation; TAS traceable author statement

Associated genes (20):
- dnm2b (dynamin 2b): implicated via orthology, IEA based on Dnm2 (Mmu)
- myca (MYC proto-oncogene, bHLH transcription factor a): implicated via orthology, IEA based on MYC (Hsa)
- pdgfaa (platelet-derived growth factor alpha polypeptide a): marker via orthology, IEA based on PDGFA (Hsa)
- robo1 (roundabout, axon guidance receptor, homolog 1 (Drosophila)): implicated via orthology, IEA based on Robo1 (Mmu)
- pdgfab (platelet-derived growth factor alpha polypeptide b): marker via orthology, IEA based on PDGFA (Hsa)
- ephb4b (eph receptor B4b): implicated via orthology, IEA based on Ephb4 (Mmu)
- bicc1b (BicC family RNA binding protein 1b): implicated via orthology, IEA based on BicC (Dme), Bicc1 (Mmu)
- slit2 (slit homolog 2 (Drosophila)): implicated via orthology, IEA based on Slit2 (Mmu)
- mycb (MYC proto-oncogene, bHLH transcription factor b): implicated via orthology, IEA based on MYC (Hsa)
- ift172 (intraflagellar transport 172): implicated, TAS PMID:30875791
- cep290 (centrosomal protein 290): implicated via orthology, IEA based on Cep290 (Mmu)
- bicc1a (BicC family RNA binding protein 1a): implicated via orthology, IEA based on BicC (Dme), Bicc1 (Mmu)
- tmem67 (transmembrane protein 67): implicated via orthology, IEA based on Tmem67 (Mmu)
- ephb4a (eph receptor B4a): implicated via orthology, IEA based on Ephb4 (Mmu)
- dnm2a (dynamin 2a): implicated via orthology, IEA based on Dnm2 (Mmu)
- rpgrip1l (RPGRIP1 like): implicated via orthology, IEA based on RPGRIP1L (Hsa)
- ttc21b (tetratricopeptide repeat domain 21B): implicated via orthology, IEA based on Ttc21b (Mmu)
- bmp4 (bone morphogenetic protein 4): implicated via orthology, IEA based on BMP4 (Hsa)
- lama5 (laminin subunit alpha 5): implicated via orthology, IEA based on Lama5 (Mmu)
- bicc2 (bicaudal C homolog 2): implicated via orthology, IEA based on BicC (Dme)

Further genes annotated to more specific terms (133):
agt ahi1 akt1 alg5 alg9 angpt2a anks6 aqp1a.1 aqp1a.2 arl3b atf1 b9d1 becn1 bfb bglapl c3a.1 c3a.2 c3a.3 c3a.4 c3a.6 c3b.1 c3b.2 c9 cc2d2a cdkn1a
cep164 cep83 cfb cfbl cftr cntrl crb2a crb2b ctsba ctsbb ctsh dcdc2b dll4 dnaaf1 dnajb11 dzip1l edn1 elna epas1a epas1b flncb fosaa fosab ganaba ganabb
gfer glis2a glis2b gnas gpbar1 hdac6 hif1aa hif1ab hnf1ba hnf1bb hsd17b12a hsd17b12b hsd17b3 hsd20b2 hsdl1 ift140 ift54 ift88 il1fma inpp5e invs iqcb1 itga8 kif14 kif28
kif3a lats1 lrp2a lrp5 mapkbp1 mks1 mmp9 mtor nek1 nek8 nphp1 nphp3 nphp4 panx1a pik3ca pitx2 pkd1a pkd1b pkd1l2a pkd1l2b pkd2 pkd2l1 pla2g4aa pla2g4ab pparg
ptgs1 ptgs2a ptgs2b ptmaa ptmab rps6kb1a rps6kb1b sclt1 sdccag8 serping1 slc34a1b slc41a1 slc4a2a slc4a2b sod1 spp1 stat6 tbx18 tmem107 tmem107l tmem216 tmem218 tnca tncb tsc1a
tsc1b ttc21a tulp3 wdr19 wwtr1 xpnpep3 xylt2 znf423
